Organism: Drosophila melanogaster
Source: FlyEnrichr library GO Biological Process GeneRIF
Set type: genes linked to the term through PubMed papers that mention both

Genes (9):
Tl, smo, lwr, krz, RpL22, RpL22-like, TER94, HDAC4, Hr51

Gene set: protein sumoylation (GO:0016925)
